Structure: M3L
Species: Caenorhabditis elegans
Database: Alliance of Genome Resources curated wild-type expression
Description: Pharyngeal sensory-motorneurons
Identifier: WBbt:0004471
Parent terms: is a M3 neuron

Genes expressed here (38):
- acc-1 (Acetylcholine-gated chloride channel subunit acc-1;Ligand-gated ion channel 50): (Nematoda Life Stage, in situ reporter) PMID:26705699
- aqp-5 (AQuaPorin or aquaglyceroporin related): (Nematoda Life Stage, in situ reporter) PMID:33378642
- ceh-100 (Homeobox domain-containing protein): (L4 larva Ce, expression assay) PMID:32814896
- ceh-2 (Homeobox protein ceh-2): (Nematoda Life Stage, immunohistochemistry) PMID:12810585; (L4 larva Ce, in situ reporter) PMID:32814896
- ceh-21 (Homeobox protein ceh-21): (L4 larva Ce, in situ reporter) PMID:32814896
- ceh-30 (Homeobox protein ceh-30): (L4 larva Ce, in situ reporter) PMID:32814896
- ceh-34 (Homeobox protein ceh-34): (L4 larva Ce, in situ reporter) PMID:32814896; (Nematoda Life Stage, in situ reporter) PMID:20713707
- ceh-38 (Homeobox protein ceh-38;One cut domain family member): (L4 larva Ce, in situ reporter) PMID:32814896
- ceh-39 (Homeobox protein ceh-39): (L4 larva Ce, in situ reporter) PMID:32814896
- ceh-41 (Homeobox domain-containing protein): (L4 larva Ce, in situ reporter) PMID:32814896
- ceh-44 (Homeobox protein cut-like ceh-44): (L4 larva Ce, expression assay) PMID:32814896
- ceh-48 (One cut domain family member): (L4 larva Ce, in situ reporter) PMID:32814896
- ceh-54 (Homeobox domain-containing protein): (L4 larva Ce, in situ reporter) PMID:32814896
- ceh-58 (Homeobox domain-containing protein): (L4 larva Ce, expression assay) PMID:32814896
- ceh-74 (Homeobox domain-containing protein): (L4 larva Ce, in situ reporter) PMID:32814896
- ceh-82 (Homeobox domain-containing protein): (L4 larva Ce, in situ reporter) PMID:32814896
- ceh-88 (Homeobox domain-containing protein): (L4 larva Ce, in situ reporter) PMID:32814896
- ceh-89 (Homeodomain-only protein): (L4 larva Ce, expression assay) PMID:32814896
- cysl-1 (Cysteine synthase 1): (Nematoda Life Stage, in situ reporter) PMID:22405203
- eat-4 (Major facilitator superfamily (MFS) profile domain-containing protein;putative vesicular glutamate transporter eat-4): (Nematoda Life Stage, in situ reporter) PMID:9870947; (Nematoda Life Stage, in situ reporter) PMID:24243022
- egl-36 (Potassium voltage-gated channel protein egl-36): (Nematoda Life Stage, in situ reporter) PMID:9247271
- exc-7 (RRM domain-containing protein): (newly molted young adult hermaphrodite Ce, expression assay) PMID:32550450
- flp-13 (SPSAVPLIRF-amide): (Nematoda Life Stage, in situ reporter) PMID:17612406; (Nematoda Life Stage, in situ reporter) PMID:15236235
- flp-18 (SVPGVLRF-amide 3): (Nematoda Life Stage, in situ reporter) PMID:14555955
- glr-8 (Ionotropic glutamate receptor L-glutamate and glycine-binding domain-containing protein): (Nematoda Life Stage, in situ reporter) PMID:11222641
- inx-3 (Innexin-3): (Nematoda Life Stage, in situ reporter) PMID:19621339
- lgc-38 (Gamma-aminobutyric acid receptor subunit beta): (Nematoda Life Stage, in situ reporter) PMID:27740909
- lin-41 (Protein lin-41): (Nematoda Life Stage, expression assay) PMID:35622497
- mnm-2 (Zinc finger protein mnm-2): (Nematoda Life Stage, in situ reporter) PMID:17916347
- nlp-3 (Neuropeptide-Like Protein): (Nematoda Life Stage, in situ reporter) PMID:11717458
- npr-1 (Neuropeptide receptor npr-1): (Nematoda Life Stage, in situ reporter) PMID:12410311
- npr-19 (G-protein coupled receptors family 1 profile domain-containing protein): (Nematoda Life Stage, in situ reporter) PMID:28188220
- pnc-1 (nicotinamidase): (Nematoda Life Stage, in situ reporter) PMID:24753121
- rig-6 (Contactin rig-6): (Nematoda Life Stage, in situ reporter) PMID:23123963
- ser-7 (G-protein coupled receptors family 1 profile domain-containing protein): (Nematoda Life Stage, in situ reporter) PMID:16204223
- sng-1 (Synaptogyrin homolog 1): (Nematoda Life Stage, in situ reporter) PMID:21689733
- unc-47 (Vesicular GABA transporter): (Nematoda Life Stage, in situ reporter) PMID:27740909
- unc-7 (Innexin;Innexin unc-7): (Nematoda Life Stage, in situ reporter) PMID:26156999
